Set: ATF3 (part 1 of 3)
Species: Homo sapiens
Database: Harmonizome dataset ENCODE Transcription Factor Targets
Description: activating transcription factor 3. This gene encodes a member of the mammalian activation transcription factor/cAMP responsive element-binding (CREB) protein family of transcription factors. This gene is induced by a variety of signals, including many of those encountered by cancer cells, and is involved in the complex process of cellular stress response. Multiple transcript variants encoding different isoforms have been found for this gene. It is possible that alternative splicing of this gene may be physiologically important in the regulation of target genes. [provided by RefSeq, Apr 2011] (NCBI Entrez Gene Database, 467)
Link: http://www.ncbi.nlm.nih.gov/gene/467
Set type: transcription factor
Association: target gene-transcription factor associations by binding of transcription factor near transcription start site of gene
Measurement: transcription factor DNA-binding by ChIP-seq

Genes (8396):
TAF5, DCAKD, SLC25A38, AFMID, KATNBL1, RAD23A, ATP6V1G1, TMEM53, DDHD2, TSPAN4, ZNF274, UBE2F-SCLY, LOC100132356, LNPK, COL6A4P1, OPA1, OTUD1, F11R, HCRT, MRPL57, BICD2, SMAD7, HAUS5, PITPNA, TUBGCP5,
FDPS, ZNF146, LRRC10B, TRIM23, DENND1B, TADA3, ICMT, ESD, SNORD54, CKLF-CMTM1, HEMK2, DUSP12, MED27, PRKAB1, LOC646626, MIR4434, SERPINH1, MTHFD1L, AP4B1, MIR762, HADHB, ASB7, POLR2H, LOC100506207, YTHDF1,
ARF4, CHURC1, SMIM7, B3GNT3, NFYB, SNORD49B, ADAMTS6, RBM12B-AS1, APLF, ZSCAN31, SPATA12, ABCA7, TARS1, BBS4, PRDX4, ZNRF2, MIR658, UBR7, LINC00273, CENPP, KDM4A, TNFAIP1, SNHG32, CDKL4, CENPO,
COLGALT2, ZFAT, COG5, RPS6KB2, STAT3, AFG3L2, CPAP, SRSF1, MIR31HG, TSPYL6, C9orf72, PLEC, SAMSN1, MRPS18C, LOC90246, HOOK2, TRIM55, STXBP2, LINC00474, MEA1, WASHC2A, NECTIN3-AS1, GK5, TOB1, ZNF280A,
AMOTL2, IRAG1-AS1, FANCD2, SYNRG, INTS6, SIRT2, TUBGCP4, STX16, SLC22A31, SERPINB9, KLF3, CGRRF1, CRADD, VWA5A, BRME1, RPLP1, RBMX, ESRP1, LYSMD2, OCIAD1, ENTPD6, ZNF815P, PSMC2, ZNF623, C5orf24,
N4BP1, EEA1, DDX51, CLPSL2, DNM2, ISCU, H3-3B, DIS3L2, THAP7-AS1, SLC25A32, RADIL, FANCM, ATG4A, OR4K17, TRIP11, ETS2, TACC2, RCC1, COX15, ERO1B, DLD, CCDC144CP, PARP4, DNAAF2, SP100,
POLR2C, C9orf85, CDC42, MORN4, HMGN4, SHF, PMF1, CEP89, RPF2, KCTD20, LINC00235, SPNS1, LRRC43, TMEM109, COQ4, ZNF827, WDR38, NARS1, INPP5B, HCCS, EPS8, ZBED3, NOL8, SYT7, NAMPT,
EEF1A1, SHPK, DAPK3, PPOX, NRROS, RNU12, COL1A1, NALF1, ABHD13, KCTD13, TNNC1, KAT5, ACAD8, GDPD1, ERLIN2, CTCFL, KPTN, IBA57, TXNRD1, RPS27, NF1, POLDIP3, YBEY, HNRNPA1P10, EOLA1,
SUFU, COMMD1, EIF5B, METTL25B, CCDC13, PARP2, PLCE1, CTBP1, PON2, TIGD5, MUTYH, AQP3, FRA10AC1, ETV2, M6PR, BBS2, SLC39A9, ZBTB7A, BCAS4, LRRC46, ZNF202, CNPY3, PCP4, HTR7, EIF3D,
PHF13, TMCO1, DALRD3, SNORA50C, FAM117B, MIR4784, DHX35, UBE2D2, PEX16, SYNGAP1, LYSMD3, MAP3K10, TRIM11, MYOF, NVL, SNORD96A, ZNF189, LOC100268168, P3H3, LOC100507577, ZNF569, HPS3, CNOT9, IRF2BP2, ATG2A,
MIR4515, MAP4K1, RAB36, PTGES2, TTC28-AS1, SYF2, XKR6, FNDC5, GNPAT, DCAF8, DBNDD1, GTF2A2, GIT2, LIN54, EIF2AK1, PCBP1, MIR3193, RPL35A, DCAF10, PSAT1, MARVELD2, GLI3, TNPO2, RIC8B, SNORD99,
CLASP1, RASSF3, KBTBD4, PSTK, KHDRBS3, YWHAG, CFL2, ARMC2, SPATA32, OLMALINC, SLC13A3, EFTUD2, GEMIN4, POLE, FBXL17, STX18, LINC00324, C6orf120, ADPGK, ACADSB, SLC9A1, AAR2, GTSF1, PPFIA3, DUSP14,
TMED1, ATL3, DYNC1H1, NEAT1, CTDNEP1, CDC37L1, NT5DC2, ZNF446, PTBP1, WEE1, ANKRD18DP, KLKP1, VAMP4, AIMP2, APOLD1, NSD2, MCRS1, VPS4B, HASPIN, PDRG1, CLPTM1L, UQCC3, LMNB2, CYC1, UBE2F,
APRT, WTAP, MED15, DKFZP434A062, PROSER3, SLC25A3, GPSM2, CCDC107, C1orf74, KMT2D, FAM216A, PPP4C, SMIM14, NEURL3, LOC145783, TPP1, TAOK2, NEK4, SNTB2, LIN52, LOC652276, MAPK13, SMG7-AS1, DHX57, FNBP4,
TP53BP2, SNORD58C, TMEM259, ELP1, MTHFSD, SCAMP1, HNRNPUL2-BSCL2, WDR26, RAB10, SNX1, MRPS11, NEK9, CDK2AP2, NTHL1, ELF3, SURF2, ZNF843, NCSTN, GNA13, DCTN1, SLC39A1, ANKHD1-EIF4EBP3, FPGS, NDUFS3, GOLGB1,
ANKRD1, SETMAR, EDC3, CHCHD4, MYLIP, SNX3, IFT70B, TP53INP1, SPTY2D1, SNX17, SBDSP1, GABARAPL2, PEX1, LARP4, RAVER2, RPL11, PDCD4, LOC100133091, MMAA, KDM5A, CROCC, LRP11, STK25, MFHAS1, ZNF182,
PSMB10, ACP2, SNRPG, ARHGDIA, C1D, FBXO7, RFESD, KATNB1, ETNK1, MTG1, GDI2, PGM2L1, ZNF582, C3orf18, CHMP1A, VMAC, CUX1, RBM39, NUFIP2, NFE2L2, ROM1, ZFC3H1, FBXO15, ADAM17, B4GALT5,
KLC1, ARFGAP3, DDX50, NTRK1, LINC00471, LOXL3, ANTXR1, MIRLET7I, RPSA, AIRIM, ID2, RHBDL1, C9orf163, DTD1, IDUA, SIAH2, ATG4B, S100A2, MAPK1, ORAI3, TAF1B, FBXO38, SLC35E3, NDUFS7, PCED1B,
SNORA67, TMX2-CTNND1, TMEM129, RNF32-DT, SGSM2, CSRNP2, ZNF580, TPTEP1, ACY1, SAYSD1, CCDC126, GTF3C4, TM2D2, TOR1AIP1, SNORD65, MIR4470, NEURL2, IDH3B, SH3BGR, HSPE1-MOB4, CFAP65, MAP3K3, CLN8, PDK2, IRGQ,
MIR4707, CDC42EP2, KIFC3, TIGD6, PLA2G15, BSG, LINC00339, COPB1, DUSP23, RAB34, SF3B2, NAPA, RFC1, FGF19, TRMT1, APEX1, AKAP17A, G6PC3, FKBP3, FBXO46, COA5, ST7-OT4, B3GALT6, RAB32, ARMCX3,
GMPPB, AP5Z1, ETFRF1, CCL1, PLIN2, TIMM9, APC, ZNF664, P4HB, MRPL1, MTM1, H2BC13, LARP7, DPAGT1, RCC2, NFE2L1, PIGL, TMEM70, METTL9, ORC5, MIR4274, H1-2, CSTF1, PSMA6, SPATA24,
AFG2A, HROB, PPP1R14D, MCEE, LUC7L2, MRPL16, RGS14, RNPEP, SFT2D3, TMX4, ARHGAP45, GNB2, TPR, SMU1, SAT1, SPEF2, MIR3654, MARCHF5, UCHL3, LINC01547, ZNF783, MRTO4, MIR17, AURKAIP1, YIF1A,
PIGP, ZNF252P-AS1, SUPT6H, SLC20A1, ATXN7L1, KXD1, MED9, CALR3, HMG20A, MIR3188, FER, VEGFA, SF3B3, TEX14, WDR35, NELFA, NCAPH2, AGO3, KCTD2, ACACA, PURG, RIMKLA, HCFC1, MAFG-AS1, PBRM1,
FOXP4, CPEB3, IL34, RBMXL1, WDR74, CEMP1, NDUFB9, CEBPZ, ARHGAP5-AS1, ARL6IP1, TAS1R1, SNRPE, CCDC71L, CCDC63, RNF41, ZMAT2, TIPIN, HS1BP3, ZCWPW1, EMC10, MIR611, LRWD1, XBP1, RUNDC1, MIR4690,
SNHG15, SELENOT, GNPTG, ACHE, CLSTN1, POLR2K, SLC49A4, KMT5A, PHF20L1, RFX3, SARM1, PPM1K, IGFL4, RAB4B-EGLN2, ATG101, COG8, RAB31, ALDH6A1, METTL16, EIF4EBP1, NRBP2, HYCC2, KLHL28, ARRDC4, POLR1A,
PLS1, DRC5, ZBTB42, KIF22, KRTCAP2, FBL, DOK4, SLC22A5, RBM12, NME4, ABI3BP, TTI2, RANBP1, COX20, MAPK1IP1L, RP1L1, C19orf48P, PITPNC1, CECR2, TP53I13, DYNLRB2, CCT6B, USH1G, PPP2R1A, HOXB6,
RBBP8, RPTOR, AMHR2, TCEANC, JUNB, RARB, PSMD13, TSEN15, BET1L, EXOC6B, ISOC2, SZT2, YIPF6, SGSM3, SLC22A4, C5orf15, ARFGAP2, SNORD12B, VEZF1, ZKSCAN5, DSE, CEP63, TM9SF4, LOC284080, DNAJC1,
RPP38-DT, FAM184A, PATL1, EXOSC6, CTU2, LRRC56, TBCA, UVSSA, FOXD1, LOC100270804, PPFIA1, SEPTIN7, ASH2L, MIR4651, KYAT3, USP8, URM1, TM4SF1, TRAF2, SDAD1, TTC1, SLC38A12, PRDM4, TOP3A, SNORD36B,
ATP5PB, TMEM9, TSG101, PSMB6, CCSER2, NDC1, ARHGAP4, ENO2, SCARNA16, PER3, EXOG, MIF4GD, MRPS2, MFAP3, ATAD2, NKIRAS1, MAPK3, C12orf76, WDR27, CFAP210, DCUN1D4, ZNF224, TMEM14B, PRSS38, ZFP36L2,
CSNK1A1, SACM1L, CTR9, CYP4F24P, GOLPH3, SLC7A5P1, FKBP8, DYM, CD81, UBE2G1, EMC8, RPS26, TMEM102, SCFD2, DIPK1B, R3HCC1, PLEKHA6, TMEM101, IKZF5, SOX8, JAG1, STAT5B, PHF7, STK36, PWWP2A,
LNX1, ANG, LEPROTL1, VPS29, FHIP1B, ADGRL2, RHCG, COMTD1, NINJ1, MAP7, CBR1, ANKS1A, SCNN1G, FAAP100, HSPA4, BORCS8-MEF2B, YJU2B, REEP4, CC2D2B, ZCCHC24, DNTTIP1, STXBP6, CBY1, CHKB, H2AZ1,
SRRM1, KLK8, SUN2, RPL7, ATP5MC2, ATP5F1D, CHAMP1, UBR4, TTC16, TSC1, CDC45, KIAA0586, POMT1, POLD3, WNT2B, LEKR1, B9D2, RALGAPA1, BMAL1, MOK, CREB3L4, MRPS28, TIAL1, MIR4706, RNF166,
ALG10B, PTPRN, RNF207, RNF13, NCOA7, MYO9A, TCN2, TMEM242, CFAP119, DISP2, XPOT, SNORD16, DTL, BZW1, AXL, MID1IP1, ART5, PRECSIT, CLTC, PSMG3, SBNO2, ZCRB1, DBP, ALDH3A1, BCL2L12,
BLM, MACC1, TMEM41B, ZNF337, PREB, H2AC21, C1QTNF2, TIMM22, DDX19A, PGRMC2, CSGALNACT2, ALDOC, ADAT2, DNAJC24, TSPO, TMEM260, NUMB, TMEM141, PTPN12, SNORD79, SMCHD1, MIR20A, SERINC5, KRTAP2-4, RRAGA,
SPACA5, TDP2, TES, ATP13A2, MYO18A, LNX2, SCAF8, VPS36, RNF146, KIF18B, TOGARAM1, ATXN7L2, MSANTD4, SNRPB, RND2, HIGD2B, CFAP20, ADSL, TUG1, UBE2B, EMC4, INTS10, GSTA4, ATP5PO, NCLN,
TCF12, N4BP2, MIR4739, ARTN, HEXIM1, TMEM219, DCUN1D2, BABAM2, DYNLT2B, MAFF, TMEM255A, ZNF2, AOPEP, MANBA, SLC35A3, KLHL32, BAG5, ZNF510, ATG4C, GATAD1, DLX2, APOBEC3C, METTL22, MTSS2, GRB10,
ALG14, JUND, VENTXP7, FXYD2, CPSF7, SLC35A5, PHKG2, FCHSD2, CCDC142, NAA16, XRN1, RAB30, MIR484, F3, MIR17HG, COLGALT1, ACAD11, BLMH, REXO1, HOOK3, THOC6, MCF2L2, PNN, FAM199X, PPP1R12B,
MIR194-1, NFAT5, TAF12, CDC42BPA, RPP38, FAM53C, NAA15, SDSL, CEP43, SLC25A10, RNF103, NABP2, RCE1, MIR200C, UBE4A, HAUS7, ITM2C, PPIF, COL16A1, MMRN2, MAPK9, KPNA4, SLC3A1, CUTC, PPP1R14A,
OC90, EIPR1, MRPL40, STUB1, SMIM19, COMMD10, LOC283335, ZBTB17, BRIX1, CUL4B, DUS4L, MRPL15, TTC41P, NAT10, UBL4A, MIR7-3HG, MIR1292, C1RL, GNAQ, RNMT, FAF1, KLHL2, BEND6, MCMBP, MRPL42,
SRGAP1, OGA, EEIG2, ACOX1, AP4S1, USP40, TNNI3, RENBP, C19orf33, HOXB7, TFPI2, RNASEH2A, CXCL8, VRK2, SPMIP8, MIR22HG, SPATA31G1, ARHGAP1, PTCD1, JRK, RACK1, UFC1, NUDT9, TMOD2, ERCC1,
MED19, RTEL1, RNF40, CRYL1, NDUFB2, TOPORS, AHI1-DT, GBX2, E4F1, CYTIP, YBX2, PACS1, CWF19L2, LINC00426, ARMH3, KLHL22, TRPM7, RSU1, MASTL, ABI2, KIF20B, ZNF43, TMEM250, DANCR, CRKL,
KLHDC2, LAMTOR1, ASB8, CAMK2D, MIR3936HG, NAIF1, KLHDC9, RICTOR, RETSAT, NAGK, CHRM1, DHX9, MIR4479, TRIM28, ADAMTS10, PSMC3, PUS1, RAB2B, CD320, PSEN2, GRHPR, ADCK1, NACA, BSDC1, NPY1R,
MOB3A, IDH3G, GTF3C1, GAPVD1, HMMR, HEATR3, ITGB1, HSF4, ZNF410, MIR4716, HEATR1, ZSCAN22, RITA1, SRPX2, LOC391322, FAM227B, ATF3, COX10, SRP68, NEUROG2, LINC00574, FSAF1, KLHL42, LHX6, MIR663A,
EXD2, ELOVL7, PNPLA6, CNST, LOC100507250, RPL41, RAB26, FBXW7, STX10, TM7SF2, TRMT11, PDHB, CLDND1, PSMC4, CRLS1, SUPV3L1, ATPSCKMT, ASF1A, UBE3A, RBM4, STEEP1, CCNE2, SNAI3, RNFT1, SLF1,
C11orf71, ZNF845, FAU, GNG5, UTP15, PIP4K2A, NEFH, ZNF341, TSR3, NFYA, DUS2, MIR4469, FMC1, MCTS1, ANKH, CSRNP1, RASAL1, ITFG2, GON4L, FEM1B, SH2B1, RRM2, TMEM105, CEP170, CRY1,
TBPL1, H2BC5, MIR181A2HG, FSD1L, THOC1, TIPARP, NCEH1, RREB1, ZNF778, PTPN1, FAF2, NUBPL, ARHGEF16, EIF2S2, CTNNA2, VPS72, GPC6, BCRP2, CACYBP, TMUB2, KAT6A, REXO2, CLCN5, LIN7B, U2AF1,
AFG3L1P, CYB5R3, FAM234B, POU3F1, LOC440028, KLC4, DNAJA3, LINS1, MTHFR, SYNJ2, ERMARD, OTUB1, BTF3L4, MIR1976, DPP8, TDRD7, CAPS2, ALMS1, PHC2, SMAD6, LDB1, MZB1, DTWD2, CHAF1B, PSAP,
PPP3R1, PAF1, AKR1B1, GFM2, PPP1CB, WARS2, SESN2, MC1R, FGFR1, TIMELESS, TMEM256-PLSCR3, FAM13B, RCHY1, SLC25A53, MEGF8, CBR3, LRRC28, FARSB, PLK2, CRAMP1, MAN1B1, SPIRE2, SIRAL1, CCND1, UBAC2-AS1,
ARL16, DAD1, MIR3936, TRA2A, ACTR6, LINC02875, FBXO34, TMEM18, CMC1, YJU2, PLK1, MRPL13, ACYP2, ITGA3, UTP6, ISG20, RER1, KIFC2, SEPTIN6, VASP, FMR1, PES1, RTL6, SDHAF3, H4C9,
SARAF, SLC66A3, STK10, SPAG9, LOC100287042, PLXDC1, AP4M1, PPP6R1, EEF2K, UBXN10, COG4, TRAF6, FANCF, RC3H2, MEIOB, BPNT1, SNORA21, CCDC70, RNF135, H1-0, ZSCAN25, HTR5A, GTF3C5, TRIM47, ADAMTSL3,
CCDC85B, MIR4521, ICE2, NBR2, MDM2, TCP1, CCAR2, PEX14, ZC3HAV1, CNPPD1, ARAP1, NUB1, EML6, PPP4R1L, EDRF1, ACAP3, PSKH1, HDAC4, EXOSC5, MIR4482, ZC3H11A, CTNND1, ANKMY2, WDR31, PFDN2,
POC1A, FBXO4, PA2G4P4, TYW1, TIMM44, MIR33B, ZNF829, TMEM41A, DNMBP, MRPL35, SRD5A1, CYSTM1, DNAJC9, GMNN, SLC20A2, GLRX2, RPL13AP5, SPEF1, RPS6, ZNF222, CUL5, KDM6B, KIF21B, RELT, POP1,
CRBN, KRT19, SEL1L, SNORD139, SRP54, ADPRS, CAPZB, BBOF1, TANGO6, NOPCHAP1, GLYCTK, TUBB2B, SLC25A28, RBM22, RUSF1, SCAMP3, HMGN2, SCAF11, S100A3, TTC5, HIKESHI, TNPO1, SMPD4, SLC35C1, TSPAN15,
NDUFB8, SSBP1, GNPDA1, AZIN1, PLCB4, TOMM34, TET1, ASAP1, YWHAQ, POLR3D, MRPL50, DHX38, STOML2, NAPSA, MYEOV, ARMC10, WDR36, H2BC4, PLA2G12A, VRK1, CIBAR1, ABCF2, MAP3K4, EVI5L, SLC2A13,
ZNF574, FZD1, CEP162, UBC, GBE1, EIF2A, KLHDC4, MTRES1, RNASE1, MAL2, AKR7A2, BAG2, MIMS1, CPEB1, AURKA, SHTN1, ZBED5, ATOSB, BAG3, BROX, TTC21B, COG2, POU2F3, FAM24B, PIAS4,
SNAR-A7, AGK, ATRAID, TTLL4, CLINT1, RSL1D1, ALDH1A1, KLHL40, TATDN1, COQ5, ZNF749, NUDT18, RPL28, PCNA-AS1, LPAR2, HYAL3, TMEM237, ESCO1, NAA30, RAB39A, TYMSOS, KDM1A, NMRAL1, ELL2, PIH1D1,
ATG12, LOC729506, BASP1-AS1, SLC7A5P2, PDE12, PSMD5, HUS1B, PLD1, TMEM147, SELENOM, AK2, GINS4, PXMP2, MRPS30, RAPGEF6, RSRC1, TRAPPC12, RAD21-AS1, ALKBH2, BMS1, TFAP2A, NDUFAF1, TENT4A, LYRM7, UNC45A,
OR8G2P, SDHA, THAP8, NUP62, SLC3A2, TCHP, HSP90AB1, TXN2, PIKFYVE, COMMD3-BMI1, CYTH3, RPS9, RPS15, CDAN1, FBXW9, SLC27A1, NIPBL, CENPK, PRMT7, LRRCC1, DCP1A, NUP133, SNORD42B, SEPT5-GP1BB, RNF185,
RAB3C, PPP1R12C, MUM1, NAA40, NUDCD2, MIR4727, EIF1AY, DENND4A, CATSPERG, ZNF706, CHTF8, SENP1, FAM135A, SEC61G, MIR1470, LBX2, MIR3926-2, MAP3K6, CRELD1, SLC12A4, DNAJB9, NOP56, MIR193A, DAP, ZNF571,
TMEM132E, SERPINE1, PCK1, THEM4, OSBPL2, ELP3, ATOSA, GID4, NUCKS1, DRC9, RNF34, TSNARE1, TMEM132E-DT, CWF19L1, RAP2A, SCO1, ST20, BHLHA15, MIR4749, DDB1, CCDC167, YWHAE, EPOR, KYAT1, ACTN1,
UTP4, KIAA2013, CUL4A, PEX11G, FAM174C, ZNF777, ERG28, BPTF, FLRT3, ALKBH3, SRSF4, SUPT4H1, MIR3191, CDK5, LZTFL1, NOL7, GNAI1, CARD6, ADAM15, NDUFC1, ATP6V0B, SERBP1, CAPZA1, SRXN1, NSA2,
DNAJC14, TFEB, HTATSF1, ABHD18, PDE4A, STX1A, GCLC, MED20, CLU, SPATA2, CHEK2, SAV1, ACBD6, FAM47E, ENY2, DUSP2, WIZ, KDM5C, ST13, LOC100506801, ITPKC, KNTC1, MVP, GSTO1, SPG7,
UCA1, SNAP47, CEBPB, SELENOH, C15orf40, HBP1, WDR6, COX4I1, ADRA1A, ST20-AS1, NR2F1, MIR3199-1, AP5S1, DR1, RUNX3, MCM2, UTP18, MRPL12, ORC1, NFKBIL1, ARPC1A, NIPAL3, C2orf76, ORMDL3, GTF2IRD1,
BRD9, ZC3H7A, SOCS2, DTNBP1, NEURL4, DAGLB, LRRC57, NANP, BACC1, CCDC47, ABCB10, HOTAIRM1, MPHOSPH6, RAD9A, RPL37, YLPM1, ACADVL, NR2C2, DEPDC4, DVL1, PMF1-BGLAP, OLFM2, SNORD25, GABPB2, CLCN2,
DHRS12, DNAJC16, ZNFX1, XPO4, AMZ1, RAB18, RPGR, ABCA17P, MMACHC, G6PD, UBXN4, SH3BP5, BRPF1, SPOCK1, EEF1AKMT2, KLLN, MSX1, MIR4754, ALDH7A1, S100A10, KDM2B, C7orf25, NT5C2, MAPK14, CDADC1,
CDC123, PFDN4, HARS2, AKAP11, C1orf198, GET3, CHMP2A, ANXA11, PEX7, SLCO4A1, PLEKHF1, RAB24, CTSS, FANCG, PPA1, GDPD5, ANAPC11, MARF1, SNORD26, MARK3, SPR, TXLNA, NAGPA, LOC283922, ZBTB11,
PLOD2, ANKRD11, DDX5, POLR2A, MKS1, THRB, ZFAND5, TTC32, DPH5, CCDC144BP, TSLIG2, AK3, CDK5R1, AKR1C1, SNORD18A, OFD1, PRXL2B, ODC1, TRAK2, TRIM4, CHMP4A, CLCN6, LOC100287036, FOXK1, GRPEL2,
GLE1, LIMK1, AQP8, RAD52, ATP2B4, FAM222B, CLIC4, SF1, CPNE1, LTBR, WDR5B, DEF8, RANBP6, USP28, RFX2, FLJ42351, PCED1A, PGAP4, ABHD5, RGS5, MIR132, DROSHA, BAIAP2, NDUFB1, ZNF268,
EIF5A, NOC4L, RING1, LAMB3, ZER1, APP, EXOSC10, SNRPD3, SMCO4, SLC25A21, PPP1R27, MPDU1, ZNF655, LOC100289561, STK16, PLCD3, MINK1, FER1L6-AS1, DENND5A, LRFN4, THAP11, SNORD77, TMEM38A, PTEN, NDUFV1,
CWC27, TAF2, MRPL51, DHPS, PTK2, PHF5A, LOC100129917, SLC2A8, SPTLC1, MEAK7, IGF2R, METTL5, CMPK2, ECM1, SNAR-A11, CCNG2, SCN9A, APOO, RDH11, WDR13, HSPBP1, DPF1, PNPLA4, RTN4, CASP9,
SETD1B, NFATC1, AGPS, ACTG1, SENP2, PNMT, ARFGAP1, MARCHF3, MIR150, CHLSN, ZC3H8, TPRKB, SOAT1, TSN, MIR4531, FOSB, FBXO32, KMT2E, NOM1, CYP24A1, EIF3J, ERC1, CEPT1, SHC2, ASNS,
FKBP1A, TAF3, RBM18, CFL1P1, MIS18BP1, ARMCX2, ZNF513, BCDIN3D, MAMSTR, GARS1, DPY19L3, DNAJC9-AS1, TBC1D13, ZNF271P, KAT7, ANKRD54, MIOX, KIAA0825, RSAD1, JADE2, H4C8, TCF3, FAM219A, ZC3H18, AIF1L,
ATIC, MTIF2, TRAPPC2B, ALOXE3, PUS10, RABGGTA, UFD1, ADNP, COXFA4L3, GAS2L3, TRMT44, PRPSAP2, ZFY, HEXA-AS1, CCT4, ERVK13-1, RTTN, XRCC2, SKP2, MRPS12, PTPRU, DGLUCY, GLB1L, SH2D3A, TANGO2,
THY1, CYB561D2, PABIR1, ZNF79, CLTA, AHI1, MIR661, RO60, GTPBP8, NAF1, ZC3H15, REPIN1, TAB3, MIR4488, ZNF839, NOP9, NOP58, BRD10, CNOT1, DPY19L4, TMA16, LINC03042, SMAD3, CKB, ANXA6,
CRTAP, CLK4, GOLT1A, MCCC1, C2CD3, ROCK2, ZFAND3, TMEM106C, AAAS, RGS9BP, UBE2H, NECTIN2, MLXIPL, SLC12A2, CSRP1, SHLD2, MIR1208, ZFP69B, HMX3, VAMP1, BICD1, TUT1, SH3BP5L, MIR3926-1, HPS4,
ALX1, TXNL4A, NME2, MCM8, VCL, CABLES2, MOGS, PTGER1, LOC63930, SLC2A5, FHOD1, SNORA57, RCCD1, RPL5, SNORD52, SINHCAF, TCEANC2, MIR215, CPSF6, MECR, HECTD1, ZNF121, SAMD10, STAG2, GP6,
SLC5A11, LOC148696, LCN2, FASTKD5, BEX2, VCF2, TMEM120B, ZNF230, TCF25, SNORD2, ZNF583, HDGFL2, DFFA, SNORD38A, TPI1P2, CDS2, APBA3, PTPRH, ARHGAP29, ACOT13, ESCO2, RPS11, AKR1A1, BLOC1S1, TMTC4,
EBAG9, NSUN2, MYH10, SLC60A2, POLQ, GEM, PPAT, UIMC1, MTOR, DRG2, LIPT2, SUMO3, ATG7, IL4I1, SNRNP48, CD46, WSB1, TMEM183A, RMRP, ANKRD27, SPOCD1, ASPSCR1, MIR4638, ZBTB25, HAGHL,
SCYL1, MRPL44, ARPC4-TTLL3, DIAPH1, MVK, FASTKD2, RARS1, WDFY1, PPP1R13L, NADK, CPLANE2, AIP, NHLRC1, AP3S1, BEX5, ING4, MIER2, POLL, CCT7, INKA2, PSMC5, HIPK1, CDK8, SLC26A2, C1R,
LETM2, GCDH, CRIPT, CNOT2, EEF1D, SLK, DLG2, E2F6, DNAJC22, ZNF33A, CLN3, FADD, ZNF771, COQ7, TRIAP1, KEAP1, GORASP1, CFAP95, MKNK2, LOC728613, HIBCH, MNX1, NYAP1, PSMD3, OTUD3,
NOB1, SIPA1L3, ARMC9, CDK5RAP1, SYNGR4, VWDE, CAP1, FOXM1, SNORD49A, THAP2, RRP1, APIP, HNRNPH2, TAOK1, KLF16, HSPE1, UBB, DCLRE1B, PAIP1, CTSD, CTC1, OGFOD2, CPSF3, VAT1, TMEM69,
ZC3H4, CDKN2D, CCDC77, ZFAND2A, GMCL1, BIVM, ING1, BANP, FZR1, LOC286190, ZC4H2, MIR29A, PCBP2, FAM149B1, MLLT10, CAV1, MCUR1, AHSA2P, TARBP1, ELOVL4, NDUFS4, ZBTB21, C20orf96, LMF2, RIPOR3,
ST3GAL5, LOC150776, AP3B1, ZNF26, SKAP2, ZNF785, SLC26A1, SGO2, HMGXB3, ALKBH6, FES, PIGK, ASGR1, TBCC, PAK1, SLMO2-ATP5E, POLR1D, LAP3, CEACAM3, RHBDD3, STARD10, FAM76B, RDH10, TAB1, USP9X,
FLYWCH1, PEPD, MICALL1, KNL1, CFAP69, RANBP10, RAB21, MIR4505, PRNP, PNRC1, SPOP, SKA3, MIR561, GGPS1, BFAR, FBXL5, ACBD3, NNMT, PCID2, RPS7, POC1B-GALNT4, PNMA8A, H2AC12, ARL4A, DENR,
SNORD12C, PSMB2, BCL3, HOXD9, SPEN, QTGAL, SETDB1, HECTD3, WDR53, KLHL7, LRRC59, FTO, SETD1A, CXorf65, TBL3, HDAC1, CIC, TDRG1, SLC16A6, NDUFS6, H2BC21, SFN, LOC286367, SOST, ABLIM2,
SLC35A4, SSX2IP, FBXW11, TBCEL, PYROXD1, SNRNP35, TXNDC12, PRKCI, UEVLD, MAP2K3, ZNF165, ZNF333, PRIM1, RPL37A, USP14, INTS8, GCLM, METTL4, TP53I3, FUZ, ZNF229, SIK3, GPKOW, ZC3HC1, RNGTT,
SLC7A11, HCG18, ZNF799, NUP88, FANCB, BTN2A2, BLOC1S3, ZYX, YIF1B, ABCG1, IPO7, TIPARP-AS1, NUP210, NRN1L, MIR10A, INTS4, SYT11, JPX, CD8A, MIR1181, TP53, ZFAS1, LOC100134368, MRPS22, CYP4V2,
ZNF32, SPRTN, HAS3, MIR770, NFS1, CACNA1B, AKR1E2, SNORD68, THOC3, MTHFD2L, PRSS27, ZNF37BP, HOXA9, SND1, SNHG5, THAP6, C3orf38, PRPF38A, MZF1, TMEM232, ENO3, COQ2, ZNF438, HACE1, GCN1,
NR2C1, DDX11L2, ZNF428, SFXN2, PPID, MAPRE2, RHNO1, DLAT, RNF121, COPS8, AJUBA, RBBP7, KIF5B, NXT2, CASS4, FBXW2, HTT-AS, APAF1, ABT1, COQ10B, SEPTIN2, ZNF512, KNDC1, EIF2B3, TRUB1,
RAB3A, KIF5C, ZNF92, ANKRD17, PDS5A, ERI2, TXNL4B, ZNF34, PPP1R15A, RAB39B, RGCC, EMG1, APPL2, HNRNPAB, HRAS, SYMPK, SNAP29, DECR2, MIR153-1, PLBD2, WDR88, NPDC1, SNORD95, HAGH, VAMP3,
HPN, RETREG2, EIF1, SMYD4, BRCA1, SIRT1, SYS1, UFSP2, PDZD8, APTX, MXRA7, SP140L, ZNF654, EIF2AK3, TAF8, DSN1, TBCD, MYL12A, LPXN, MRM1, ZNF611, YWHAB, SLC33A2, RIOK2, DDX31,
RANGAP1, CDC40, RNF2, PHB2, RTN3, NCAPD2, PPM1D, ING2, ZNF826P, DLX4, PPP1R3C, SNORD44, FOXN2, PCF11, ZNF837, EMC7, MAD1L1, CCDC15, PRC1, LOC100499194, DEDD, TIMCC, PRPF8, NUCLEOLIN, MBNL1,
EID3, MIR3960, MTHFD2, TGFBRAP1, SUN3, H2AC6, LOC645513, ABHD10, PBLD, RAD9B, FAM241A, SPRED3, FAM133B, GABPB1-IT1, ZFP91-CNTF, YY1AP1, VPS28, KHDC1L, C8orf82, ZNF215, SNORA64, TRPC4AP, DENND2D, UQCRC1, P2RY11,
CMKLR1, TSPAN1, TSC22D4, UBE4B, PIN1, MIAT, THUMPD3, DDX25, ST7L, OTOP2, SNORD104, HS2ST1, GPSM1, STK17B, RPN1, MAPRE1, MTFMT, TOP2A, KHDRBS1, DDX3X, MBTPS1, FAHD1, VSTM4, BTG1, DOLK,
CDC6, FUNDC2, SYNPO2, MAGEB2, CASP2, AP1G1, HOXD4, NCOA2, PHB1, KLHL11, MICOS10-NBL1, FEN1, ARVCF, SRGN, LLGL1, HEXA, RPP30, TMEM87B, IMPDH2, PGS1, DUS3L, EPHX1, CALD1, ZBTB1, TAGLN2,
IQGAP3, APBA1, ST20-MTHFS, TBC1D2B, MIPOL1, FNDC3B, HGS, CEACAM5, RCOR3, TTC31, ZNF543, LOC256880, MINPP1, SLC35B3, NUDT19, RPS3A, ACTR10, CBFA2T2, RPL9, TMEM143, EIF4A2, OSGIN1, RBM15B, DNAAF10, KHK,
NUTF2, ARL2-SNX15, RGL2, EME1, SAP30, TMCO6, SAE1, SEPTIN1, IPPK, LOC401463, CCDC18, MARCHF8, RFC5, TMEM131, ZNF251, RAB35, PLEKHG2, DHX40, SMG1, AP1S1, RPLP0, GATB, ZSWIM6, TRMT61B, FAM50A,
SNORA13, PPM1F, ZNF304, NLE1, ZNF598, TBC1D4, MARS2, NUDCD3, PRXL2A, DDX60L, IGF1R, PNKD, KPNA6, SFR1, RPS14, GALE, BBS10, ENO1-AS1, HGFAC, SNAR-E, SNORA26, TRIM46, MIR3196, ODR4, SSR3,
ALDH3B1, COX16, GPRC5A, PPRC1, MCM3AP, CSDE1, DOCK11, VTRNA1-3, TMEM267, PSMB4, PRPF18, DDIT4, OGDH, CTTN, CENPL, LOC441601, COMMD9, BAD, IGF2BP1, ZRANB2-AS1, SLC50A1, GPR137, AP2B1, PTPDC1, SRSF10,
GLMP, SNORD59B, CHRAC1, TTC9B, L3HYPDH, SNAPC4, TRAPPC3, TOMM22, RTL8A, HDIP1, EXT1, PCNP, SFXN4, SLC35F5, PRAF2, NAE1, MAGI3, MLXIP, GAL, PLD3, HACL2, CDR2L, PDE8A, HBQ1, RNF167,
PTGR1, GNRHR2, SNHG3, BATF, RRP7BP, ALG3, KDM4B, ELOVL6, HMGA1, COPS2, ADAR, TMEM144, TKTL2, NDUFA8, BOD1, SRA1, MAP3K11, FBXL18, ADRM1, GADD45B, ARPP19, HIC1, MAP2K6, C12orf57, OGFOD3,
PDCD6, MAPRE3, ZNF497, HOXC10, ANTXR2, PTRHD1, CRK, GJC3, MIDN, PARP12, TUBGCP2, FBXW4, GPX1, CPNE7, DZANK1, GHITM, PLA2G4F, FUT8, NDUFA12, SNORD30, RPS6KL1, STRAP, MAP3K12, ACTMAP, NUDT1,
SNHG11, LPGAT1, COL6A5, SNORD1C, MIR4687, IQCN, CSF2, VCPIP1, CCDC80, MEIG1, BAP1, CYREN, AUP1, SP1, PKP4, HNRNPR, C4orf46, HSPA1L, YTHDF2, SNORA16A, ELL, ATP6V1D, IFT80, TTC23, LRRC37A3,
EFCAB7, PER1, CPEB2, NOL11, ZNF444, P2RX6P, LAMTOR3, DNAJC30, MFSD1, POLRMT, NDUFA5, ZNF292, GYPE, FAM241B, ZNF551, ASPN, MIR3158-2, EIF5A2, NDRG1, SASH3, SCARNA2, POLR1B, BRF2, UBAC1, CDK20,
DUSP8, PRR13, GOLGA5, RNF149, LIG4, ST3GAL2, MTNAP1, NPLOC4, GOPC, THAP4, TMEM128, VOPP1, DGUOK, RPS6KB1, SNORD1B, ARPC4, CA11, WNK1, H2AJ, HOXC6, SPCS3, NARS2, TRIM8, TUBGCP3, STRBP,
TSPYL2, ZNF93, TMEM216, POLR1H, RMC1, IPO8, MED6, PDK1, SLX4, TOR4A, MIR1915HG, ZNF84, CHPF, KCTD10, MCL1, RCC1L, EDN1, CPSF2, ZNF23, TNFRSF10A, PKM, ROCK1P1, GSK3B, RPS15A, TAF5L,
TTLL5, AARS2, MEAF6, YARS2, GUCD1, RNF181, ST7-AS1, CNOT8, SLC67A1, THOP1, WDR73, ZNF223, PHAF1, HES3, PKHD1L1, NANS, TSEN34, MAGEA12, POLG, GNL2, NEMF, ZSCAN21, PRMT3, LRPPRC, NSD3,
UROD, SREK1, SPATA2L, MRPS14, RPS6KA1, RBM28, NDUFB10, UBE2D4, FASTKD1, SLC35F3, ENTR1, SNAPC5, PIGG, RAD54L, SMIM26, MFSD12, PPP1R15B, RWDD1, BCR, EN1, DDX59, HELT, LRRC41, PAQR8, LDHB,
MIR4726, STRADA, GLIPR1L1, VAMP5, CENPW, MCM7, ZSCAN29, UCHL5, TRNP1, TMEM230, SEC24C, BIRC2, LOC100505549, RNF141, CCDC150, MPC1, TMPRSS9, RPS5, IFNAR1, CNR2, FAXDC2, FUCA1, CASTOR3P, SLC31A2, NR1D1,
CTSF, TAFAZZIN, ENOSF1, TBC1D8, NMT1, SNORD27, PHKB, PPIL3, ZNF227, DCAF1, AKR1B10, RALGAPA2, PLD6, C8orf44-SGK3, METTL18, EIF3E, VCPKMT, PACC1, CRNDE, PIK3IP1, VPS11, CBX4, FTSJ1, MYNN, C19orf53,
GTF3A, SCAND1, TRIM25, ZBED4, EID2, ADM, SNX6, COQ9, STXBP5, BCAT1, COIL, TPX2, LOC100288748, SMCR8, FBXO22, DHX29, ZBTB4, TRRAP, TRIM44, SREBF2, SLC39A3, RPL26, RPL24, ASAH2B, DGCR6L,
FKBP10, ACP1, MAPK8IP3, SDHC, SUGCT, ZNF140, TMED7-TICAM2, CARD9, TPD52L2, H2AC11, RPL6, ARFGEF2, LIN37, CLCN7, BLOC1S5, BMS1P4, CYB5R1, COQ3, PPP1R3E, TRIB3, BCL2L2-PABPN1, TMEM79, RPL27A, SNUPN, GATD3
